# Human papillomavirus 19 early protein (gene: E6)

Organism: Homo sapiens
Source: Enrichr library Virus-Host PPI P-HIPSTer 2020
Set type: human proteins that interact, or are predicted to interact, with a virus or viral protein
Resource: http://phipster.org/

Genes (13):
SFN, ESR1, YWHAZ, YWHAB, GRB2, SRC, STAT3, YWHAG, YWHAQ, STAT1, BAG3, YWHAE, YWHAH
